# protein K27-linked ubiquitination

Organism: Macaca mulatta
Source: Gene Ontology annotations
Aspect: biological process
Evidence codes: IEA electronic annotation

A protein ubiquitination process in which a polymer of ubiquitin, formed by linkages between lysine residues at position 27 of the ubiquitin monomers, is added to a protein.

Genes annotated directly: involved in, IEA (11):
- RBX1 (ring-box 1)
- RNF126 (ring finger protein 126)
- MARCHF5 (membrane associated ring-CH-type finger 5)
- TRIM10 (tripartite motif containing 10)
- PRKN (parkin RBR E3 ubiquitin protein ligase)
- AMFR (autocrine motility factor receptor)
- TRIM21 (tripartite motif containing 21)
- UBE2T (ubiquitin conjugating enzyme E2 T)
- RNF6 (ring finger protein 6)
- UBR4 (ubiquitin protein ligase E3 component n-recognin 4)
- UBE2S (ubiquitin conjugating enzyme E2 S)

Identifier: GO:0044314
Synonyms: protein K27-linked polyubiquitination
Parent terms: is a protein polyubiquitination
